PMC3251532 F5
Homo sapiens, Enrichr library PFOCR Pathways 2023

Study: PMC3251532
Set type: genes read from a pathway figure of a published paper
Resource: https://pfocr.wikipathways.org/

Genes (9):
- ABCC1 (ATP binding cassette subfamily C member 1 (ABCC1 blood group))
- CCND2 (cyclin D2)
- HCCS (holocytochrome c synthase)
- MRAS (muscle RAS oncogene homolog)
- NBN (nibrin)
- PRKACA (protein kinase cAMP-activated catalytic subunit alpha)
- PTPRCAP (protein tyrosine phosphatase receptor type C associated protein)
- UCN (urocortin)
- ZNF107 (zinc finger protein 107)
